Organism: Bos taurus
Source: Gene Ontology annotations
Aspect: molecular function
Evidence codes: IEA electronic annotation; ISS sequence or structural similarity

Genes annotated directly (4):
- POFUT1 (protein O-fucosyltransferase 1): enables, IEA
- POFUT2 (protein O-fucosyltransferase 2): enables, IEA
- POFUT4 (protein O-fucosyltransferase 4): enables, IEA
- POFUT3 (protein O-fucosyltransferase 3): enables, IEA; ISS

GO term: peptide-O-fucosyltransferase activity
Catalysis of the transfer of an alpha-L-fucosyl residue from GDP-beta-L-fucose to the serine hydroxy group of a protein acceptor.
Identifier: GO:0046922
Parent terms: is a fucosyltransferase activity; is a catalytic activity, acting on a protein
